Relations of Homo sapiens SNW1 in MSigDB transcription factor motif sets, through Pathway Commons

SNW1 has its expression controlled by FOXJ1; GATA1; NRF1; ZEB1.